Organism: Danio rerio
Source: ZFIN single-gene phenotypes, by affected structure or process
Aspect: biological process

Genes whose perturbation gives this phenotype (8):
- atp6v1b2a (ATPase H+ transporting V1 subunit B2a): (decreased process quality) atp6v1ba<oi9/oi9> ZDB-PUB-240128-1
- cdh11 (cadherin 11, type 2, OB-cadherin (osteoblast)): (disrupted) WT + MO2-cdh11 ZDB-PUB-090716-3
- eftud2 (elongation factor Tu GTP binding domain containing 2): (decreased process quality) WT + TALEN2-eftud2 + TALEN3-eftud2 + TALEN4-eftud2 ZDB-PUB-191207-1
- lypd6b (LY6/PLAUR domain containing 6B): (disrupted) WT + MO1-lypd6b ZDB-PUB-070122-38
- mir18a (microRNA 18a): (process quality) WT + MO3-mir18a ZDB-PUB-090511-8; (process quality) WT + MO2-mir18a ZDB-PUB-090511-8; (process quality) WT + MO1-mir18a ZDB-PUB-090511-8
- pks1 (polyketide synthase 1): (arrested) pks1<mss101/mss101> (AB) ZDB-PUB-190613-8
- sbno1 (strawberry notch homolog 1 (Drosophila)): (disrupted) WT + MO1-sbno1 ZDB-PUB-111011-8
- sbno2a (strawberry notch homolog 2a): (disrupted) WT + MO1-sbno2a ZDB-PUB-111011-8

Phenotype: otolith formation
The process that gives rise to an otolith. This process pertains to the initial formation of a structure from unspecified parts.
Identifier: GO:0032475
Parent terms: is a anatomical structure formation involved in morphogenesis; part of otolith morphogenesis
